# fatty acid synthase complex

Organism: Nakaseomyces glabratus CBS 138
Source: Gene Ontology annotations
Aspect: cellular component
Evidence codes: IEA electronic annotation

A multienzyme complex that catalyses the synthesis of fatty acids from acetyl CoA.

Genes annotated directly (1):
- CAGL0E06138g: part of, IEA

Identifier: GO:0005835
Synonyms: cytosolic FAS complex; cytosolic fatty acid synthase complex; cytosolic type I FAS complex; cytosolic type I fatty acid synthase complex; FAS complex; fatty acid synthetase complex
Parent terms: is a intracellular protein-containing complex; is a catalytic complex
